Phenotype: interopercular-mandibular ligament
Species: Danio rerio
Database: ZFIN single-gene phenotypes, by affected structure or process
Description: Interopercular-mandibular ligament is a ligament that connects the interopercle to the retroarticular element of the lower jaw.
Identifier: ZFA:0005501
Synonyms: interoperculomandibular ligament
Parent terms: is a ligament
Aspect: zebrafish anatomy

Genes whose perturbation gives this phenotype (1):
- col11a2 (collagen, type XI, alpha 2): (mislocalised) col11a2<sa18324/sa18324> ZDB-PUB-180927-4
